Set: ABCB1
Species: Homo sapiens
Database: Harmonizome dataset Pathway Commons Protein-Protein Interactions
Description: ATP-binding cassette, sub-family B (MDR/TAP), member 1. The membrane-associated protein encoded by this gene is a member of the superfamily of ATP-binding cassette (ABC) transporters. ABC proteins transport various molecules across extra- and intra-cellular membranes. ABC genes are divided into seven distinct subfamilies (ABC1, MDR/TAP, MRP, ALD, OABP, GCN20, White). This protein is a member of the MDR/TAP subfamily. Members of the MDR/TAP subfamily are involved in multidrug resistance. The protein encoded by this gene is an ATP-dependent drug efflux pump for xenobiotic compounds with broad substrate specificity. It is responsible for decreased drug accumulation in multidrug-resistant cells and often mediates the development of resistance to anticancer drugs. This protein also functions as a transporter in the blood-brain barrier. [provided by RefSeq, Jul 2008] (NCBI Entrez Gene Database, 5243)
Link: http://www.ncbi.nlm.nih.gov/gene/5243
Set type: interacting protein
Association: protein-protein associations from low-throughput or high-throughput protein-protein interaction data
Measurement: association by data aggregation

Genes (327):
USP36, QPCTL, RPS21, PSMB8, ANLN, RPP30, HIRA, DHX9, MCM4, DDX47, RRP1B, SYNE1, SETX, ZBTB40, RBM39, PHB2, PSMD2, ALPK3, H2AZ1, RBFA, SHE, TRAK1, CHAF1B, CD4, PPIP5K2,
TXN, EXOSC1, TBL2, AJAP1, UQCRFS1, SH3RF1, NUP98, FOSL2, CEP170, UBC, TMPRSS11A, RIMS2, ABRA, MATN4, PRKCA, PTBP1, DACT1, TUFM, MAGI1, FZD10, SMC6, TRPM1, ATP5F1C, SLC25A10, LCN12,
NPTX2, ATM, MAP3K1, ERBIN, ZNF354B, OPHN1, ETV3, DNAJB12, KMT2A, TPH1, BICRA, OBSCN, ADAMTS20, MAP1A, SMARCA5, FN1, MRPL14, NPR1, ERP44, RALGAPA1, GEMIN5, EPC1, TUBB3, RAB11FIP5, MYO18A,
FASTKD1, GTF3C4, FANCM, OTUD4, CEP55, TNR, C4A, CSF1, GFPT1, PHF6, PRKACA, ARFGAP1, ATP6V1D, ST6GALNAC6, MTRF1, CROCC, DENND3, MAST4, GSK3B, KIF12, SACS, NOMO2, CSMD2, ZNF541, CFL1,
DDX51, RPRD2, SMTN, CNOT11, CACNA1G, TDG, KANK2, PKM, RPL26L1, TNS2, PLEKHH1, LGALS1, CFAP91, ZFHX3, PRG4, ELFN1, INSM1, FZR1, CCM2L, PSMC1, LRP1B, NAV3, PITX2, RAD50, MAX,
NAIP, UBA1, TRAP1, SDHA, PREX2, MED12L, AIFM2, SIPA1L3, POLR3A, RUNX1, MRGBP, PIM1, ZBTB18, HK1, TENM2, TPP1, LNX1, HNRNPC, UBA7, TUBA4A, PLA2G4A, EP400, DIRAS2, SAMD9L, MYO1D,
H3-3A, PRKAR1B, KIAA0319, XKRX, FAM117B, AGK, WIPF1, POLG, CENPV, NCOR2, SMYD4, DPM1, CAV1, ZZEF1, WDFY3, RBM10, ITGAL, ZC3H18, FBXO15, FOXC2, MAP3K5, XYLT1, CAVIN3, TNPO1, CNOT4,
PDHA2, DUSP15, SPATA31H1, SDF4, HADHB, ACACB, SHANK2, USP48, IGF2BP2, CYP2U1, KALRN, PPP2R3B, SUCLG2, ARID5B, GPR158, LBX2, SERPINH1, KIF20B, RAG1, SNRPF, DIP2B, AP4B1, FRMPD4, CLSTN1, H2BC14,
KARS1, SUCLG1, HSD17B4, PCBP2, PDS5B, YAF2, CYBA, MCF2L2, BAHCC1, BRWD1, DNAH8, LAPTM4B, SEC11C, HOXB5, PADI2, NCOR1, KCNG3, FERMT3, LOX, USP10, CKAP4, PRR11, PML, DHX58, RPS2,
MUC5AC, UBTF, AHNAK2, SNRPD2, IL16, BCCIP, CTR9, TUBB6, MAPKAP1, AHNAK, ARG1, ZNF586, CALD1, DYNC1LI1, CDK5RAP2, HAX1, ABCA9, CDC42EP1, TEX2, PFDN2, SQOR, ABCA1, FLNA, PLOD2, PHF20,
CPSF2, TAF2, NRDC, IL1B, H1-1, PPA2, HOXA10, BPTF, ETV6, KLF10, HCFC2, DYNLRB1, TMEM131L, CDC26, ARID4B, EHHADH, BRD10, CLEC11A, HSPB1, PDLIM4, PRRC2A, FAF2, NFIL3, GABRR1, CDV3,
MAGEB10, MAP3K7, MUC3A, ZC3H7B, NPC1L1, MYC, ZNF106, PALD1, TRRAP, JUN, LUZP1, SGO2, MAP7D1, SNX19, RPS16, RUNX2, ACTC1, FRMD6, CBFB, DDX24, MIDEAS, ZNF703, ACACA, ATP5PO, UBA52,
SBNO2, CNTN5, RNF2, MCTP2, ZNF740, DENND6B, CTBP1, LGALS7B, PSMA3, IMMT, TNFRSF18, ADNP, PGD, RRM1, POP4, RFX7, RPS27L, RBFOX2, H2AC4, MFHAS1, AGPAT1, MRTFA, CALCOCO2, LIMS1, TRABD2A,
MIB1, BUB1
